Set: ABI2
Species: Homo sapiens
Database: Harmonizome dataset Pathway Commons Protein-Protein Interactions
Description: abl-interactor 2.  (NCBI Entrez Gene Database, 10152)
Link: http://www.ncbi.nlm.nih.gov/gene/10152
Set type: interacting protein
Association: protein-protein associations from low-throughput or high-throughput protein-protein interaction data
Measurement: association by data aggregation

Genes (210):
NRG1, ERBB2, SHC1, KITLG, TRIM32, EFNA1, INPP5K, IGLC3, NCKAP1, CNTRL, PDGFA, TRIM24, FGF2, GRAP2, PIK3R6, FGF1, TREM2, NRG4, GNG7, FCGR1A, INPPL1, ERBB4, MYO18A, GNG11, PCDH8,
KLRD1, IL2RG, GNGT1, CD28, ARPC5, JAK1, GNGT2, GAB2, FGFR2, SOS1, PIK3CD, PIK3R2, APPL2, FYN, KLRC2, FGFR1OP2, PCDH18, FGF19, PCDHA6, VAV1, PELP1, CACNA1D, GNB4, HSP90AA1, ADAM22,
PIK3CB, IGHG2, SH3KBP1, LAT, IL2RB, PDGFRB, INPP5D, GNB2, FGFR3, PDGFRA, BTC, CDK6, FGF18, GNG8, PIK3R5, PCDH17, FCGR3A, WASF2, FCGR2A, GNG2, VCL, GNG10, B2M, GNB1, PCM1,
KDR, HBEGF, CEP43, KRT20, IGHG1, MAPK3, KLRK1, SNAP23, TPM1, HRAS, PCDH19, PIP5K1C, IGLC2, PIK3C2G, CD19, PIP4K2A, PIK3C2A, IFT54, FGF3, FGF4, KRT15, SRC, PCDH10, ADAM29, JAK3,
INPP5J, TRAT1, PIK3C2B, GNG13, CD80, EGF, GAB1, ACTR3, PIK3CA, VEGFA, KIT, NLGN1, GNB5, PIK3R3, IGHG3, FGF16, WASF1, CDC37, FGF7, KLB, KRAS, UBC, WASHC3, ARPC4, ARPC1B,
FGF23, GNG12, NRAS, CYFIP1, FGF10, KRT19, LCK, PTEN, IL2RA, IGKV4-1, PIK3AP1, EGFR, AXL, NLGN4X, SYK, PIP4K2B, NHERF2, PIK3CG, FGF17, FGF6, FGFR1, EREG, PIP5K1A, FGF9, PIP5K1B,
NCK2, CPSF6, ESR1, IHO1, KL, IGLC1, BRK1, CAP1, FRS2, CD247, GNG3, ACTR2, LRRFIP1, KHDRBS1, IFT20, BCR, HLA-E, IGKC, PDGFB, GNG5, LAT2, NRG3, ERBB3, FGF5, FGF8,
IRS1, EPHA2, NHERF1, NRG2, TYROBP, PIK3R1, CD3G, ARPC3, ZMYM2, ROBO1, LCP2, FGF20, IRS2, IGHG4, GRB2, IGLC6, SH2D2A, ENAH, IGKV1-5, LRIG3, CDC42, GNG4, RAC1, MAPK1, PTPN11,
CUX1, FGF22, IL2, CD86, ADAM19, VPS37C, GNB3, ABL1, FGFR4, ARPC2
